LMO1 (LIM domain only 1)
Homo sapiens, ChIP-Atlas target genes

Method: ChIP-seq peaks within 1 kb of the transcription start site, averaged over public experiments; at most 1,000 genes are listed

Genes ranked by mean peak score (272):
MTRNR2L2, MTRNR2L8, RGPD2, RGPD1, FSCN1, SRSF2, MFSD11, WDR74, H4C15, H4C14, ZBTB37, SRSF7, EIF4A2, H1-10, C12orf57, FAM43A, FUS, H4C4, H3-3B, H4C11, LFNG, JUNB, IER5L, UCHL1, TUBA1B,
CALM1, ID2, NEFH, PHOX2A, BTG1, ZBTB4, POLR2A, FAM53C, CDC25C, CSRNP2, RHOB, RPL3, IMPDH2, IER5, SIRT4, TOB1, EIF4A3, CLK1, JPT1, GLUL, TUBA1C, HNRNPA2B1, CBX3, EEF2, H4C12,
UBE2S, TRIM28, SDE2, SLC16A1, H2AC19, H2AC18, HEXIM1, H4C5, ARL4D, POLDIP3, DBH, H3C15, H3C14, ARL6IP1, FTL, DDX5, SLC16A3, H1-0, CCDC43, HSPA1B, FOCAD, TPI1, DISP3, RPLP1, INTS6,
STK17A, BAIAP2, HSP90AB1, H3C13, H3C1, GAPDH, NXF1, SRSF5, ACTB, MYLIP, STMN1, RGS2, CYCS, H4C3, H2BC8, H2AC8, CALM2, TUBB3, DUSP1, DGAT1, H2BC21, H2AC20, RGS4, DDIT4, CRTAC1,
TNRC6B, XKR9, MIF, LACTB2, TFRC, EDF1, HNRNPH1, H3-7, MRPS18B, CHGA, HSPA5, ZNFX1, RPS20, FOSL2, RPL10A, RPL5, PRDX1, EIF4A1, CSKMT, C11orf98, EEF1A1, VAMP1, TUBA1A, NOCT, LRCH3,
YWHAQ, WDR35, PABPC1, M6PR, KLRG1, FDXR, AFF1, RPS2, SLC30A6, PLK2, FAM3C, ZNF595, TRAF7, NRARP, SF3B4, KCTD7, NEU1, PNPLA2, ATP1B3, DYNLL1, UBC, RPS3, PNP, CCND1, BFAR,
SOX11, SEMA5B, H3C11, TUBB2B, HACD2, OAZ1, DNTTIP2, DIMT1, CUEDC2, RPS27, ZSWIM7, TTC19, SLC25A44, C7orf25, C19orf48P, PITRM1, TUBB4B, NUP160, SNAP29, PI4KA, TSPAN10, NPLOC4, GADD45A, SUPT20H, RPL35,
ARPC5L, LRPPRC, YWHAH, TMEM41A, DHTKD1, DDC, LUC7L, HAND2, GARS1, H1-2, H3C12, GPHRA, BASP1, WDR43, NAGK, IFFO1, TXNIP, TRPC1, SCO2, RPUSD2, PSME3, OAT, LRIF1, DEPDC5, SRSF3,
KLF6, FAM162A, MIX23, PLS1, ETFA, CCNL1, TIMP2, RPL27, PPIA, MAP2K7, EXOC7, NOL11, H2AC21, BORCS5, XRN1, UNC5B, TRA2B, TPM3, TBCE, H4C2, ELAVL3, VCL, LUC7L3, CALR, ANGEL1,
TXN2, SURF6, PSMD8, CACNA1B, TRAF6, RAG1, PRCC, PFKFB3, NUDT1, MRM2, HERPUD1, FABP5, PBRM1, H1-4, GNL3, RPL13, KLHL20, SERP1, PTPN12, IDH2, EIF2A, TAF15, MAN1B1, H2BC12, H2AC12,
DIABLO, KPNA5, GTF2H3, EIF2B1, DTNB, CYB561D1, CFL1, RABGEF1, MRPL38, RPL38, MFSD1, TBC1D22A, CDPF1, AP3B2, NTMT1, MAPK14, ACOT7, SNF8, GORASP2, DGCR2, YTHDC2, BRD2
